Organism: Mus musculus
Source: DoRothEA
Confidence scale: A (highest, curated) to E (lowest, predicted from motifs or co-expression)

Confidence A, positive mode of regulation (58):
Ighv1-11, Ighv1-12, Ighv1-15, Ighv1-16, Ighv1-18, Ighv1-19, Ighv1-20, Ighv1-22, Ighv1-23, Ighv1-24, Ighv1-26, Ighv1-31, Ighv1-34, Ighv1-36, Ighv1-37, Ighv1-39, Ighv1-4, Ighv1-42, Ighv1-43, Ighv1-47, Ighv1-49, Ighv1-5, Ighv1-50, Ighv1-52, Ighv1-53,
Ighv1-54, Ighv1-55, Ighv1-56, Ighv1-58, Ighv1-59, Ighv1-61, Ighv1-62-1, Ighv1-62-2, Ighv1-62-3, Ighv1-63, Ighv1-64, Ighv1-66, Ighv1-67, Ighv1-69, Ighv1-7, Ighv1-71, Ighv1-72, Ighv1-74, Ighv1-75, Ighv1-76, Ighv1-77, Ighv1-78, Ighv1-80, Ighv1-81, Ighv1-82,
Ighv1-84, Ighv1-85, Ighv1-9, Ighv14-1, Ighv14-2, Ighv14-3, Ighv14-4, Ighv15-2

Transcription factor: Arid3a (AT-rich interaction domain 3A)
